# Zc3h12a

Organism: Mus musculus
Source: miEAA, miRTarBase mature

microRNAs (11):
- mmu-miR-675-3p
- mmu-miR-126a-5p
- mmu-miR-297b-5p
- mmu-miR-27a-5p
- mmu-miR-3097-3p
- mmu-miR-5119
- mmu-miR-297c-5p
- mmu-miR-434-3p
- mmu-miR-1933-3p
- mmu-miR-717
- mmu-miR-297a-5p
